Organism: Rattus norvegicus
Source: Gene Ontology annotations
Aspect: biological process
Evidence codes: ISO sequence orthology

Genes annotated directly (1):
- Mir21 (microRNA 21): involved in, ISO

GO term: positive regulation of replicative senescence
Any process that activates or increases the frequency, rate or extent of replicative senescence.
Identifier: GO:1904728
Synonyms: up regulation of replicative senescence; up-regulation of replicative senescence; upregulation of replicative senescence
Parent terms: is a positive regulation of cell cycle process; is a regulation of replicative senescence
Regulates: positively regulates replicative senescence
